# Pitt-Hopkins-like syndrome 2

Organism: Caenorhabditis elegans
Source: Alliance of Genome Resources disease annotations
Evidence codes: IEA electronic annotation

A syndromic intellectual disability characterized by developmental delay and intellectual disability with many patients also displaying infantile hypotonia and autistic features that has material basis in compound heterozygous or homozygous mutation in the NRXN1 gene on chromosome 2p16.3.

Associated genes (1):
- nrx-1 (Neurexin-3-beta): implicated via orthology, IEA based on NRXN1 (Hsa)

Identifier: DOID:0111332
Synonyms: NRXN1-RELATED SEVERE NEURODEVELOPMENTAL DISORDER-MOTOR STEREOTYPIES-CHRONIC CONSTIPATION-SLEEP-WAKE CYCLE DISTURBANCE; PTHSL2
Parent terms: is a autosomal recessive disease; is a syndromic intellectual disability; is a Pitt-Hopkins syndrome
